Set: signal transduction in response to DNA damage (GO:0042770)
Species: Danio rerio
Database: FishEnrichr library GO Biological Process GeneRIF Predicted zscore
Set type: genes predicted for the term from their co-expression with genes already linked to it

Genes (108):
- hcfc1a (host cell factor C1a)
- cdc25b (cell division cycle 25B)
- id1 (inhibitor of DNA binding 1, HLH protein)
- vangl2 (VANGL planar cell polarity protein 2)
- foxh1 (forkhead box H1)
- tbx16 (T-box transcription factor 16)
- avd (avidin)
- arf1 (ARF GTPase 1)
- rarab (retinoic acid receptor, alpha b)
- fbl (fibrillarin rRNA 2'-O-methyltransferase)
- snai1a (snail family zinc finger 1a)
- anln (anillin, actin binding protein)
- apela (apelin receptor early endogenous ligand)
- stm (starmaker)
- pip5k1aa (phosphatidylinositol-4-phosphate 5-kinase, type I, alpha, a)
- pou5f3 (POU domain, class 5, transcription factor 3)
- gdf3 (growth differentiation factor 3)
- e2f7 (E2F transcription factor 7)
- cdt1 (chromatin licensing and DNA replication factor 1)
- cnot8 (CCR4-NOT transcription complex, subunit 8)
- pcna (proliferating cell nuclear antigen)
- rap1aa (RAP1A, member of RAS oncogene family a)
- mapk14a (mitogen-activated protein kinase 14a)
- wee1 (WEE1 G2 checkpoint kinase)
- selenoh (selenoprotein H)
- adrb1 (adrenoceptor beta 1)
- esco2 (establishment of sister chromatid cohesion N-acetyltransferase 2)
- pxna (paxillin a)
- sox11b (SRY-box transcription factor 11b)
- ncaph (non-SMC condensin I complex, subunit H)
- eftud2 (elongation factor Tu GTP binding domain containing 2)
- akt2 (AKT serine/threonine kinase 2)
- ncapd2 (non-SMC condensin I complex, subunit D2)
- cdk9 (cyclin dependent kinase 9)
- aurka (aurora kinase A)
- utp25 (UTP25 small subunit processor component)
- smyd5 (SMYD family member 5)
- sass6 (SAS-6 centriolar assembly protein)
- pard6gb (par-6 family cell polarity regulator gamma b)
- asb11 (ankyrin repeat and SOCS box containing 11)
- uhrf1 (ubiquitin-like with PHD and ring finger domains 1)
- sae1 (SUMO1 activating enzyme subunit 1)
- nucleolin (nucleolin multifunctional protein)
- plrg1 (pleiotropic regulator 1)
- nolc1 (nucleolar and coiled-body phosphoprotein 1)
- sox3 (SRY-box transcription factor 3)
- elavl1a (ELAV like RNA binding protein 1a)
- gspt1l (G1 to S phase transition 1, like)
- ccnd1 (cyclin D1)
- slc43a1a (solute carrier family 43 member 1a)
- mych (myelocytomatosis oncogene homolog)
- lbr (lamin B receptor)
- cenpw (centromere protein W)
- tdgf1 (teratocarcinoma-derived growth factor 1)
- aspm (assembly factor for spindle microtubules)
- rac1a (Rac family small GTPase 1a)
- sox19a (SRY-box transcription factor 19a)
- ccne1 (cyclin E1)
- chd7 (chromodomain helicase DNA binding protein 7)
- prim1 (DNA primase subunit 1)
- sall4 (spalt-like transcription factor 4)
- ruvbl2 (RuvB-like AAA ATPase 2)
- kri1 (KRI1 homolog)
- dkc1 (dyskerin pseudouridine synthase 1)
- gdf6a (growth differentiation factor 6a)
- larp7 (La ribonucleoprotein 7, transcriptional regulator)
- desi2 (desumoylating isopeptidase 2)
- smarca4a (SWI/SNF related BAF chromatin remodeling complex subunit ATPase 4a)
- pax3a (paired box 3a)
- ctnna1 (catenin alpha 1)
- vrtn (vertebrae development associated)
- ssrp1a (structure specific recognition protein 1a)
- ddx27 (DEAD-box helicase 27)
- ttk (ttk protein kinase)
- brd2a (bromodomain containing 2a)
- nipblb (NIPBL cohesin loading factor b)
- ezh2 (enhancer of zeste 2 polycomb repressive complex 2 subunit)
- dtl (denticleless E3 ubiquitin protein ligase adapter)
- axin1 (axin 1)
- foxi1 (forkhead box i1)
- unga (uracil DNA glycosylase a)
- tor1 (torsin family 1)
- pes1 (pescadillo ribosomal biogenesis factor 1)
- snu13b (SNU13 homolog, small nuclear ribonucleoprotein b (U4/U6.U5))
- dvl2 (dishevelled segment polarity protein 2)
- smad5 (SMAD family member 5)
- vox (ventral homeobox)
- prmt6 (protein arginine methyltransferase 6)
- panx1a (pannexin 1a)
- mdm2 (MDM2 proto-oncogene)
- ruvbl1 (RuvB-like AAA ATPase 1)
- ddx39ab (DExD-box helicase 39Ab)
- spast (spastin)
- tnpo2a (transportin 2a)
- cdk2 (cyclin dependent kinase 2)
- etv4 (ETS variant transcription factor 4)
- prps1a (phosphoribosyl pyrophosphate synthetase 1A)
- nusap1 (nucleolar and spindle associated protein 1)
- cdh1 (cadherin 1, type 1, E-cadherin (epithelial))
- ctcf (CCCTC-binding factor (zinc finger protein))
- gdf9 (growth differentiation factor 9)
- eif4ebp3l (eukaryotic translation initiation factor 4E binding protein 3, like)
- kita (KIT proto-oncogene, receptor tyrosine kinase a)
- metap2b (methionyl aminopeptidase 2b)
- hdac1 (histone deacetylase 1)
- nfkb1 (nuclear factor of kappa light polypeptide gene enhancer in B-cells 1)
- racgap1 (Rac GTPase activating protein 1)
- ror2 (receptor tyrosine kinase-like orphan receptor 2)
